SEC23IP (Homo sapiens): relations recorded in curated interaction databases

SEC23IP interacts with ACTB (BioGRID) [PMID 35831314]; ALK (IntAct/BioGRID) [PMID 35384245]; ARHGAP24 (BioGRID) [PMID 36168627]; ARHGAP25 (IntAct/BioGRID) [PMID 26186194, 28514442]; AURKA (BioGRID) [PMID 32989298]; B3GAT1 (BioGRID) [PMID 34079125]; BET1 (IntAct/BioGRID) [PMID 29568061]; BIRC3 (BioGRID) [PMID 30948266]; BRCA1 (BioGRID) [PMID 26831064]; BTG3 (IntAct) [PMID 35914814]; C6orf141 (IntAct/BioGRID) [PMID 28514442]; C9orf78 (BioGRID) [PMID 35241646]; CARM1 (BioGRID) [PMID 35831314]; CAV1 (BioGRID) [PMID 34079125]; CCDC6 (BioGRID) [PMID 35384245]; CCNF (BioGRID) [PMID 36114006]; CCT4 (BioGRID) [PMID 35831314]; CDC42 (BioGRID) [PMID 31871319]; CEBPG (BioGRID) [PMID 35831314]; CEP135 (IntAct/BioGRID) [PMID 26638075]; CEP19 (IntAct/BioGRID) [PMID 26638075]; CFTR (IntAct) [PMID 36012204]; CLEC16A (BioGRID) [PMID 36538041]; CNOT9 (BioGRID) [PMID 29395067]; COA7 (BioGRID) [PMID 35831314].
SEC23IP interacts with CSNK1A1 (BioGRID) [PMID 35831314]; CTAG1A (BioGRID) [PMID 33961781]; CTAG1B (BioGRID) [PMID 33961781]; CTAG2 (BioGRID) [PMID 33961781]; CYP2C9 (BioGRID) [PMID 34079125]; DDHD2 (IntAct/BioGRID) [PMID 26186194, 28514442, 33961781]; DERL1 (BioGRID) [PMID 34079125]; DLST (BioGRID) [PMID 35831314]; DNAJC16 (BioGRID) [PMID 33961781]; DSCR9 (IntAct) [PMID 35914814]; DSTN (BioGRID) [PMID 22939629]; DYNC1H1 (BioGRID) [PMID 35831314]; EBAG9 (BioGRID) [PMID 34079125]; EHBP1L1 (BioGRID) [PMID 35831314]; EIF4B (BioGRID) [PMID 35831314]; ELOVL5 (BioGRID) [PMID 34079125]; EMD (BioGRID) [PMID 34079125]; EPHA8 (IntAct/BioGRID) [PMID 35384245]; ERGIC1 (BioGRID) [PMID 34079125]; ERGIC2 (BioGRID) [PMID 34079125]; ESR2 (BioGRID) [PMID 29509190]; FGFR1 (IntAct/BioGRID) [PMID 35384245]; FGFR4 (IntAct/BioGRID) [PMID 35384245]; FHIP2A (IntAct) [PMID 34882091]; FLT4 (IntAct/BioGRID) [PMID 35384245].
SEC23IP interacts with G0S2 (BioGRID) [PMID 33961781]; GBF1 (BioGRID) [PMID 31519766]; GEMIN5 (BioGRID) [PMID 35831314]; GJA1 (BioGRID) [PMID 34079125]; GJD3 (BioGRID) [PMID 34079125]; GOLGA2 (IntAct/BioGRID) [PMID 29568061, 34079125]; GORASP1 (BioGRID) [PMID 34079125]; GPX7 (IntAct/BioGRID) [PMID 28514442]; GSPT1 (BioGRID) [PMID 35831314]; HDAC1 (BioGRID) [PMID 34709266]; HERC2 (BioGRID) [PMID 22261722, 29511261]; HNF4A (BIND) [PMID 14988562]; HNRNPF (BioGRID) [PMID 35831314]; HRAS (IntAct) [PMID 30194290]; HSD3B7 (BioGRID) [PMID 34079125]; HSPA4 (BioGRID) [PMID 26344197]; HSPA8 (BioGRID) [PMID 35831314]; HTATIP2 (BioGRID) [PMID 35831314]; IFIH1 (IntAct) [PMID 29251827]; IFITM1 (BioGRID) [PMID 34709727]; IFITM3 (BioGRID) [PMID 34709727]; IFT25 (IntAct/BioGRID) [PMID 25416956]; IMPDH2 (BioGRID) [PMID 35831314]; IPO5 (BioGRID) [PMID 35831314]; IQCN (IntAct/BioGRID) [PMID 28514442].
SEC23IP interacts with KDM1A (BioGRID) [PMID 34709266]; KIF5B (BioGRID) [PMID 35831314]; KLC1 (BioGRID) [PMID 35831314]; KLHL12 (BioGRID) [PMID 35120648]; KRT8 (BioGRID) [PMID 34079125]; KYNU (BioGRID) [PMID 22939629]; LAMP3 (BioGRID) [PMID 34079125]; LAMTOR1 (BioGRID) [PMID 34079125]; LGALS9 (BioGRID) [PMID 31995728]; LMBR1L (BioGRID) [PMID 31073040]; LSM14B (BioGRID) [PMID 35831314]; LYPD4 (IntAct/BioGRID) [PMID 28514442]; MAP4 (BioGRID) [PMID 35831314]; MARCKS (BioGRID) [PMID 34079125]; MCMBP (BioGRID) [PMID 35831314]; MTHFSD (BioGRID) [PMID 22939629]; MUSK (IntAct/BioGRID) [PMID 35384245]; NAA40 (BioGRID) [PMID 33916271]; NAAA (IntAct/BioGRID) [PMID 28514442]; NCBP1 (BioGRID) [PMID 26344197, 35831314]; NPAS1 (BioGRID) [PMID 33961781]; NPHP1 (IntAct/BioGRID) [PMID 26638075]; NR3C1 (BioGRID) [PMID 31182584]; NRAS (IntAct/BioGRID) [PMID 30194290]; NTRK1 (IntAct/BioGRID) [PMID 25921289, 35384245].
SEC23IP interacts with NTRK3 (IntAct/BioGRID) [PMID 35384245]; NUDCD2 (BioGRID) [PMID 22939629]; NUP155 (BioGRID) [PMID 34079125]; NUP35 (BioGRID) [PMID 32344865]; OGA (BioGRID) [PMID 35831314]; OSBP (BioGRID) [PMID 35831314]; PARD6B (BioGRID) [PMID 35831314]; PCM1 (BioGRID) [PMID 35384245]; PCNA (HPRD) [PMID 16510448]; PDCD6 (IntAct/BioGRID) [PMID 17196169, 27716508, 35271311]; PHF21A (BioGRID) [PMID 34709266]; PLEKHA4 (BioGRID) [PMID 31091453]; POLD4 (HPRD) [PMID 16510448]; PPIH (BioGRID) [PMID 35831314]; PPP1CA (BioGRID) [PMID 29669786, 35831314]; PRDX2 (BioGRID) [PMID 22939629]; PRKD2 (IntAct/BioGRID) [PMID 26496610]; PRKN (BioGRID) [PMID 35256949]; PRMT6 (IntAct/BioGRID) [PMID 26186194, 28514442, 33961781]; PSMA5 (BioGRID) [PMID 34831298]; PSMB6 (BioGRID) [PMID 35831314]; PXMP2 (BioGRID) [PMID 34079125]; RAB11A (BioGRID) [PMID 34079125, 37232246]; RAB3B (BioGRID) [PMID 34079125]; RAB4A (BioGRID) [PMID 34079125].
SEC23IP interacts with RAB5A (BioGRID) [PMID 34079125]; RAB5C (BioGRID) [PMID 34079125]; RAB9A (BioGRID) [PMID 34079125]; RABL2A (IntAct/BioGRID) [PMID 28514442]; RAC2 (BioGRID) [PMID 31871319]; RAD50 (BioGRID) [PMID 35831314]; RBMX (BioGRID) [PMID 35831314]; RCC2 (BioGRID) [PMID 35831314]; REEP5 (BioGRID) [PMID 34079125]; REST (BioGRID) [PMID 27976729]; RET (IntAct/BioGRID) [PMID 35384245]; RHBDD1 (BioGRID) [PMID 31177093]; RHOA (BioGRID) [PMID 31871319]; RHOG (BioGRID) [PMID 31871319]; RND2 (BioGRID) [PMID 31871319]; RNF43 (BioGRID) [PMID 34702444]; RPAP3 (BioGRID) [PMID 35831314]; RRBP1 (BioGRID) [PMID 35831314]; RUVBL2 (BioGRID) [PMID 35831314]; SAR1A (BioGRID) [PMID 35844135]; SAR1B (BioGRID) [PMID 35844135]; SEC13 (BioGRID) [PMID 35271311]; SEC23A (IntAct/BioGRID) [PMID 32296183, 33961781, 35831314]; SEC23B (BioGRID) [PMID 33961781]; SEC24B (BioGRID) [PMID 35831314].
SEC23IP interacts with SEC31A (IntAct/BioGRID) [PMID 27716508, 28514442, 33961781]; SEC61B (BioGRID) [PMID 34079125]; SEPTIN11 (BioGRID) [PMID 22863883]; SLC25A46 (BioGRID) [PMID 32877691]; SLC31A1 (BioGRID) [PMID 33961781]; SLC35G1 (BioGRID) [PMID 33961781]; SLK (BioGRID) [PMID 35831314]; SNRNP27 (IntAct/BioGRID) [PMID 28514442]; SSC5D (IntAct/BioGRID) [PMID 25416956, 32296183]; SSR1 (BioGRID) [PMID 34079125]; SSU72 (BioGRID) [PMID 22939629]; STIP1 (BioGRID) [PMID 33239621]; SYVN1 (BioGRID) [PMID 32614325]; TBC1D13 (BioGRID) [PMID 22939629]; TGFA (BioGRID) [PMID 33961781]; TGM1 (BioGRID) [PMID 33961781]; TGM7 (BioGRID) [PMID 33961781]; TGOLN2 (IntAct/BioGRID) [PMID 29568061]; THNSL1 (BioGRID) [PMID 35831314]; TIMM13 (IntAct/BioGRID) [PMID 26496610]; TMC4 (BioGRID) [PMID 33961781]; TMEM17 (IntAct/BioGRID) [PMID 26638075]; TMEM216 (IntAct/BioGRID) [PMID 26638075]; TMPRSS2 (BioGRID) [PMID 34709727]; TMT1A (BioGRID) [PMID 34079125].
SEC23IP interacts with TPI1 (BioGRID) [PMID 22939629]; TPM3 (BioGRID) [PMID 22939629]; TRIM14 (BioGRID) [PMID 29053956]; TRIM28 (BioGRID) [PMID 35831314]; TRIM32 (IntAct/BioGRID) [PMID 27173435, 28514442, 33961781]; TRIM37 (BioGRID) [PMID 32908313]; TRIM67 (BioGRID) [PMID 36215168]; TRPC4AP (IntAct/BioGRID) [PMID 27173435]; TSG101 (BioGRID) [PMID 19542561]; UBE2H (BioGRID) [PMID 22939629]; UCHL5 (BioGRID) [PMID 35831314]; URM1 (BioGRID) [PMID 22939629]; VPS26B (BioGRID) [PMID 35831314]; WWOX (BioGRID) [PMID 24550385, 30619736]; WWP1 (BioGRID) [PMID 31340145]; XIAP (BioGRID) [PMID 22939629]; XPO1 (BioGRID) [PMID 26673895]; YIF1A (IntAct/BioGRID) [PMID 32296183]; YWHAE (BioGRID) [PMID 35831314]; ZFPL1 (BioGRID) [PMID 34079125]; ZNF518B (BioGRID) [PMID 22939629]; ZNF593 (BioGRID) [PMID 22939629]; ZRANB1 (BioGRID) [PMID 35944360].
SEC23IP is in a complex with PREB (CORUM) [PMID 21836065]; SAR1B (CORUM) [PMID 21836065]; SEC23A (CORUM) [PMID 21836065]; SEC24B (CORUM) [PMID 21836065].